Atp5j
Mus musculus, miEAA, NPInter mature

microRNAs (5):
mmu-miR-362-5p, mmu-miR-491-5p, mmu-miR-500-3p, mmu-miR-6240, mmu-miR-7003-5p
